CEBPE (CCAAT enhancer binding protein epsilon)
Homo sapiens, GTRD 20.06

Method: at least one ChIP-seq meta-cluster of the factor in the promoter, -1000 to +100 bp from the transcription start site

Bound genes (36):
ALDH1A2, ARHGAP32, BX284668.6, CDH17, CEP120, DMXL2, DSG1-AS1, DSG3, DUT, EGF, ENSG00000151611, ENSG00000249898, EPS8, GAS5, H2BC13, LINC00513, LINC02889, MALAT1, MARCOL, MLLT3, MYBPC1, NR2F1, PLAC8, PSME2P3, PTPRO,
RCC1, REG4, SEMA3C, SLTM, SPINK13, SPINK5, TM7SF3, TSPAN8, TXK, UGT1A6, YAE1
